Organism: Canis lupus familiaris
Source: Gene Ontology annotations
Aspect: biological process
Evidence codes: IBA biological aspect of ancestor; IEA electronic annotation; ISS sequence or structural similarity

Genes annotated directly (3):
- GJA1 (gap junction protein alpha 1): involved in, IEA; ISS
- TGFB1 (transforming growth factor beta 1): involved in, IEA; ISS
- TP53 (tumor protein p53): involved in, ISS

Genes annotated directly: involved in, IEA (46):
DACT3 GAS1 MINAR1 INHBA WT1 DCSTAMP PPT1 SLIT3 SH3BP4 BMPR2 ADAM15 PHB1 PTPRJ CCDC85B CDKN2C SPHK2 SMAD4 FRZB BRCA1 RERG DCBLD2 CYP27B1 IP6K2 NAIF1 SFRP2
ACVR1B SESN2 PPP1R9B GDF2 MYL2 PSRC1 BMP10 MT-III DCUN1D3 SOX17 SLIT2 STK11 MSX1 ST7L CDKN2AIP HNF4A TGFB2 SFRP1 CCAR2 RTN4 CDKN2D

Genes annotated directly: involved in, IBA; IEA (4):
- OSGIN2 (oxidative stress induced growth inhibitor family member 2)
- CGRRF1
- NME6 (NME/NM23 nucleoside diphosphate kinase 6)
- OSGIN1 (oxidative stress induced growth inhibitor 1)

Complexes and other annotated entities (1):
- familiaris (dog) lncRNA (ENSCAFG00000059357.1): involved in, IEA

Further genes annotated to more specific terms (13):
ULK2, SEMA3G, PTPRS, OSTN, LATS2, ULK1, MAP2, GSK3A, CDHR2, EPHA7, CDKL3, STK3, DIP2B

GO term: negative regulation of cell growth
Any process that stops, prevents, or reduces the frequency, rate, extent or direction of cell growth.
Identifier: GO:0030308
Synonyms: down regulation of cell growth; down-regulation of cell growth; downregulation of cell growth
Parent terms: is a regulation of cell growth; is a negative regulation of growth; is a negative regulation of cellular process
Regulates: negatively regulates cell growth
Child terms with annotated genes: negative regulation of axon extension (7); negative regulation of collateral sprouting (4); negative regulation of cell growth involved in contact inhibition (3); negative regulation of cell growth involved in cardiac muscle cell development (1); negative regulation of dendrite extension (1)
